Organism: Homo sapiens
Source: miEAA, GO Annotations indirect mature

microRNAs (681):
hsa-miR-203a-3p, hsa-miR-6797-5p, hsa-miR-20a-3p, hsa-miR-296-3p, hsa-miR-612, hsa-miR-6810-5p, hsa-miR-6847-5p, hsa-miR-6079, hsa-miR-3922-3p, hsa-miR-328-3p, hsa-miR-3116, hsa-miR-125a-3p, hsa-miR-3689a-3p, hsa-miR-8089, hsa-miR-2110, hsa-miR-3133, hsa-miR-4282, hsa-miR-939-3p, hsa-miR-6856-5p, hsa-miR-4758-3p, hsa-miR-6760-3p, hsa-miR-144-3p, hsa-miR-671-5p, hsa-miR-1250-3p, hsa-miR-190a-3p,
hsa-miR-10a-5p, hsa-miR-4632-5p, hsa-miR-6801-3p, hsa-miR-4530, hsa-miR-486-3p, hsa-miR-151a-5p, hsa-miR-548aq-3p, hsa-miR-4728-5p, hsa-miR-3681-3p, hsa-miR-4284, hsa-miR-23a-3p, hsa-miR-4697-3p, hsa-miR-5190, hsa-miR-3909, hsa-miR-6736-5p, hsa-miR-6124, hsa-miR-6791-3p, hsa-miR-193b-5p, hsa-miR-942-5p, hsa-miR-423-3p, hsa-miR-1262, hsa-miR-3688-3p, hsa-miR-4302, hsa-miR-7154-3p, hsa-miR-3202,
hsa-miR-498-5p, hsa-miR-541-5p, hsa-miR-331-3p, hsa-miR-6829-5p, hsa-miR-196a-5p, hsa-miR-338-3p, hsa-miR-34b-3p, hsa-miR-6728-3p, hsa-miR-548az-5p, hsa-miR-4727-5p, hsa-miR-199b-3p, hsa-miR-6850-5p, hsa-miR-6734-5p, hsa-miR-3622a-5p, hsa-miR-4441, hsa-miR-92b-5p, hsa-miR-1252-5p, hsa-miR-1225-3p, hsa-miR-8085, hsa-miR-6745, hsa-miR-4525, hsa-miR-6790-3p, hsa-miR-17-5p, hsa-miR-6131, hsa-miR-4707-3p,
hsa-miR-499b-3p, hsa-miR-3663-5p, hsa-miR-4652-5p, hsa-miR-6749-3p, hsa-miR-4654, hsa-miR-5699-5p, hsa-miR-92a-2-5p, hsa-miR-489-3p, hsa-miR-5683, hsa-miR-302a-5p, hsa-miR-4757-5p, hsa-miR-934, hsa-miR-3622b-3p, hsa-miR-6815-5p, hsa-miR-6788-5p, hsa-miR-6738-3p, hsa-miR-4330, hsa-miR-1470, hsa-miR-1273h-5p, hsa-miR-2116-3p, hsa-miR-141-3p, hsa-miR-4271, hsa-miR-6818-3p, hsa-miR-125a-5p, hsa-miR-449b-5p,
hsa-miR-542-3p, hsa-miR-6785-5p, hsa-miR-6845-3p, hsa-miR-409-3p, hsa-miR-4694-3p, hsa-miR-3177-3p, hsa-miR-23b-3p, hsa-miR-6069, hsa-miR-4646-3p, hsa-miR-212-5p, hsa-miR-510-3p, hsa-miR-1238-5p, hsa-miR-342-5p, hsa-miR-3184-5p, hsa-miR-6795-5p, hsa-miR-320c, hsa-miR-3187-5p, hsa-miR-6755-5p, hsa-miR-6758-3p, hsa-miR-615-3p, hsa-miR-10b-5p, hsa-miR-6794-3p, hsa-miR-6742-3p, hsa-miR-7843-5p, hsa-miR-4510,
hsa-miR-8077, hsa-miR-6727-3p, hsa-miR-6752-5p, hsa-miR-92a-3p, hsa-miR-375-3p, hsa-miR-6515-5p, hsa-miR-3201, hsa-miR-6861-5p, hsa-miR-4644, hsa-miR-519d-3p, hsa-miR-5690, hsa-miR-125b-5p, hsa-miR-320a-3p, hsa-miR-501-5p, hsa-miR-6754-5p, hsa-miR-6822-3p, hsa-miR-6812-3p, hsa-miR-1199-5p, hsa-miR-4305, hsa-miR-6835-3p, hsa-miR-324-3p, hsa-miR-4276, hsa-miR-8076, hsa-miR-4650-5p, hsa-miR-8082,
hsa-miR-197-3p, hsa-miR-383-3p, hsa-miR-3134, hsa-miR-3612, hsa-miR-1249-5p, hsa-miR-6778-5p, hsa-miR-637, hsa-miR-4723-5p, hsa-miR-7515, hsa-miR-30a-5p, hsa-miR-7845-5p, hsa-miR-6883-3p, hsa-miR-7847-3p, hsa-miR-4754, hsa-miR-6887-5p, hsa-miR-34a-5p, hsa-miR-2467-3p, hsa-miR-4756-5p, hsa-miR-6134, hsa-miR-577, hsa-miR-5582-3p, hsa-miR-3907, hsa-miR-6829-3p, hsa-miR-625-5p, hsa-miR-218-5p,
hsa-miR-4772-3p, hsa-miR-6860, hsa-miR-374c-3p, hsa-miR-675-5p, hsa-miR-6865-5p, hsa-miR-764, hsa-miR-6871-3p, hsa-miR-4695-5p, hsa-miR-3622b-5p, hsa-miR-7110-3p, hsa-miR-181a-2-3p, hsa-miR-369-3p, hsa-miR-200b-5p, hsa-miR-4739, hsa-miR-4524a-3p, hsa-miR-4791, hsa-miR-634, hsa-miR-4731-5p, hsa-miR-6807-5p, hsa-miR-4693-5p, hsa-miR-25-3p, hsa-miR-638, hsa-miR-1226-3p, hsa-miR-4498, hsa-miR-6772-3p,
hsa-miR-6758-5p, hsa-miR-493-3p, hsa-miR-6878-3p, hsa-miR-204-5p, hsa-miR-27b-3p, hsa-miR-185-5p, hsa-miR-548au-3p, hsa-miR-6842-5p, hsa-miR-3615, hsa-miR-181d-5p, hsa-miR-133a-3p, hsa-miR-6089, hsa-miR-4430, hsa-miR-6764-5p, hsa-miR-3659, hsa-miR-5580-3p, hsa-miR-1976, hsa-miR-6515-3p, hsa-miR-4496, hsa-miR-367-3p, hsa-miR-185-3p, hsa-miR-505-5p, hsa-miR-5089-5p, hsa-miR-769-5p, hsa-miR-3913-3p,
hsa-miR-6766-5p, hsa-miR-3689d, hsa-miR-1229-3p, hsa-miR-3126-5p, hsa-miR-576-3p, hsa-miR-382-5p, hsa-miR-3620-5p, hsa-miR-4645-3p, hsa-miR-665, hsa-miR-4257, hsa-miR-6862-5p, hsa-miR-1179, hsa-miR-4481, hsa-miR-5001-3p, hsa-miR-7106-5p, hsa-miR-6851-5p, hsa-miR-3941, hsa-miR-4476, hsa-miR-324-5p, hsa-miR-222-3p, hsa-miR-4283, hsa-miR-3689b-3p, hsa-miR-6088, hsa-miR-1227-3p, hsa-miR-4717-5p,
hsa-miR-6793-3p, hsa-miR-96-5p, hsa-miR-6840-3p, hsa-miR-8080, hsa-miR-608, hsa-miR-6881-3p, hsa-miR-6744-5p, hsa-miR-4684-5p, hsa-miR-6735-5p, hsa-miR-19b-3p, hsa-miR-1266-3p, hsa-miR-4784, hsa-miR-3144-5p, hsa-miR-6721-5p, hsa-miR-4665-5p, hsa-miR-335-5p, hsa-miR-4675, hsa-miR-6801-5p, hsa-miR-517-5p, hsa-miR-1296-3p, hsa-miR-6852-5p, hsa-miR-4524b-3p, hsa-miR-4443, hsa-miR-4486, hsa-miR-4468,
hsa-miR-4693-3p, hsa-miR-6813-5p, hsa-miR-653-5p, hsa-miR-181b-5p, hsa-miR-7107-5p, hsa-miR-129-1-3p, hsa-miR-4726-3p, hsa-miR-627-3p, hsa-let-7f-2-3p, hsa-miR-548ah-3p, hsa-miR-143-3p, hsa-miR-767-5p, hsa-miR-184, hsa-miR-4492, hsa-miR-30b-3p, hsa-miR-3148, hsa-miR-1255a, hsa-miR-6500-3p, hsa-miR-432-3p, hsa-miR-6733-3p, hsa-miR-92b-3p, hsa-miR-5008-5p, hsa-miR-135b-5p, hsa-miR-3179, hsa-miR-589-5p,
hsa-miR-548ae-3p, hsa-miR-4703-3p, hsa-miR-548e-5p, hsa-miR-4769-5p, hsa-miR-27b-5p, hsa-miR-6127, hsa-miR-186-3p, hsa-miR-640, hsa-miR-645, hsa-miR-20b-5p, hsa-miR-4745-5p, hsa-miR-377-3p, hsa-miR-6777-3p, hsa-miR-1301-3p, hsa-miR-33a-5p, hsa-miR-5004-3p, hsa-miR-181a-5p, hsa-miR-6838-3p, hsa-miR-6743-5p, hsa-miR-657, hsa-miR-4433b-5p, hsa-miR-4747-5p, hsa-miR-3185, hsa-miR-4786-5p, hsa-miR-4763-3p,
hsa-miR-8058, hsa-miR-3652, hsa-miR-5194, hsa-miR-4472, hsa-miR-4466, hsa-miR-4478, hsa-miR-6804-5p, hsa-miR-193b-3p, hsa-miR-5001-5p, hsa-miR-216a-3p, hsa-miR-642a-5p, hsa-miR-449a, hsa-miR-15a-5p, hsa-miR-1275, hsa-miR-6751-3p, hsa-miR-454-5p, hsa-miR-649, hsa-miR-4708-5p, hsa-miR-3129-5p, hsa-miR-570-3p, hsa-miR-34a-3p, hsa-miR-1295b-3p, hsa-miR-877-3p, hsa-miR-4298, hsa-miR-935,
hsa-miR-18a-3p, hsa-miR-6780a-5p, hsa-miR-150-5p, hsa-miR-892a, hsa-miR-2276-5p, hsa-miR-195-5p, hsa-miR-6499-3p, hsa-miR-1180-3p, hsa-miR-382-3p, hsa-miR-3616-5p, hsa-miR-4713-3p, hsa-miR-4741, hsa-miR-1244, hsa-miR-7114-5p, hsa-miR-585-5p, hsa-miR-200a-5p, hsa-miR-1288-5p, hsa-miR-573, hsa-miR-1296-5p, hsa-miR-5193, hsa-miR-5589-3p, hsa-miR-26b-3p, hsa-miR-4648, hsa-let-7a-5p, hsa-miR-593-5p,
hsa-miR-1913, hsa-miR-6876-5p, hsa-miR-8065, hsa-miR-4700-5p, hsa-miR-6730-5p, hsa-miR-4319, hsa-miR-7112-5p, hsa-miR-103a-2-5p, hsa-miR-4281, hsa-miR-5698, hsa-miR-20a-5p, hsa-miR-1281, hsa-miR-5007-5p, hsa-miR-513a-5p, hsa-miR-378a-5p, hsa-miR-383-5p, hsa-miR-17-3p, hsa-miR-143-5p, hsa-miR-27a-3p, hsa-miR-582-5p, hsa-miR-564, hsa-miR-410-3p, hsa-miR-4725-3p, hsa-miR-374a-3p, hsa-miR-6506-5p,
hsa-miR-8485, hsa-miR-3924, hsa-miR-1234-3p, hsa-miR-19a-3p, hsa-miR-5196-5p, hsa-miR-6133, hsa-miR-7111-5p, hsa-miR-3135b, hsa-miR-4738-3p, hsa-miR-4639-3p, hsa-miR-6731-5p, hsa-miR-548ao-5p, hsa-miR-6799-5p, hsa-miR-6738-5p, hsa-miR-668-5p, hsa-miR-5000-3p, hsa-miR-6756-5p, hsa-miR-3619-5p, hsa-miR-548x-3p, hsa-miR-1302, hsa-miR-4722-5p, hsa-miR-135a-5p, hsa-miR-554, hsa-miR-450b-3p, hsa-miR-5189-5p,
hsa-miR-4656, hsa-miR-3157-5p, hsa-miR-610, hsa-miR-6870-5p, hsa-miR-3189-5p, hsa-miR-106b-3p, hsa-let-7b-5p, hsa-miR-508-5p, hsa-miR-3609, hsa-miR-34c-3p, hsa-miR-6850-3p, hsa-miR-6516-5p, hsa-miR-769-3p, hsa-miR-199a-5p, hsa-miR-2116-5p, hsa-miR-7106-3p, hsa-miR-1304-3p, hsa-miR-548aj-3p, hsa-miR-622, hsa-miR-4795-3p, hsa-miR-21-5p, hsa-miR-149-3p, hsa-miR-363-3p, hsa-miR-3934-5p, hsa-miR-6510-5p,
hsa-miR-6880-5p, hsa-miR-4688, hsa-miR-3689c, hsa-miR-3665, hsa-miR-24-3p, hsa-miR-1277-5p, hsa-miR-6783-3p, hsa-miR-6871-5p, hsa-miR-548at-5p, hsa-miR-155-5p, hsa-miR-766-5p, hsa-miR-766-3p, hsa-miR-6883-5p, hsa-miR-6821-3p, hsa-miR-374a-5p, hsa-miR-544a, hsa-miR-5010-5p, hsa-miR-210-3p, hsa-miR-1233-5p, hsa-miR-650, hsa-miR-124-3p, hsa-miR-6873-5p, hsa-miR-2277-3p, hsa-miR-6892-3p, hsa-miR-4286,
hsa-miR-3150b-3p, hsa-miR-4509, hsa-miR-202-5p, hsa-miR-6757-3p, hsa-miR-3145-5p, hsa-miR-619-5p, hsa-miR-5011-5p, hsa-miR-5682, hsa-miR-122-5p, hsa-miR-499a-3p, hsa-miR-6507-3p, hsa-miR-4306, hsa-miR-644a, hsa-miR-4279, hsa-miR-5571-5p, hsa-miR-4448, hsa-miR-761, hsa-miR-4533, hsa-miR-320b, hsa-miR-153-5p, hsa-miR-6882-3p, hsa-miR-4651, hsa-miR-6130, hsa-miR-4677-5p, hsa-miR-4797-5p,
hsa-miR-6879-5p, hsa-miR-4727-3p, hsa-miR-326, hsa-miR-4789-5p, hsa-miR-1286, hsa-miR-186-5p, hsa-miR-5192, hsa-miR-200b-3p, hsa-miR-6734-3p, hsa-miR-6895-3p, hsa-miR-8057, hsa-miR-1185-1-3p, hsa-miR-98-5p, hsa-miR-330-3p, hsa-miR-4436a, hsa-miR-6890-3p, hsa-miR-578, hsa-miR-140-3p, hsa-miR-762, hsa-miR-760, hsa-miR-1255b-5p, hsa-miR-4268, hsa-miR-3119, hsa-miR-106b-5p, hsa-miR-330-5p,
hsa-miR-4719, hsa-miR-483-3p, hsa-miR-6776-5p, hsa-miR-99b-5p, hsa-miR-6805-5p, hsa-miR-3944-5p, hsa-miR-214-3p, hsa-miR-3929, hsa-miR-376a-3p, hsa-miR-6780a-3p, hsa-miR-6810-3p, hsa-miR-6744-3p, hsa-miR-4534, hsa-miR-942-3p, hsa-let-7c-5p, hsa-miR-6843-3p, hsa-miR-455-3p, hsa-miR-1321, hsa-miR-4722-3p, hsa-miR-4254, hsa-miR-4787-5p, hsa-miR-483-5p, hsa-miR-7977, hsa-miR-3191-3p, hsa-miR-151b,
hsa-miR-29c-3p, hsa-miR-4270, hsa-miR-16-5p, hsa-miR-568, hsa-miR-1251-5p, hsa-miR-29b-2-5p, hsa-miR-423-5p, hsa-miR-593-3p, hsa-miR-491-5p, hsa-miR-129-2-3p, hsa-miR-3187-3p, hsa-miR-4447, hsa-miR-3934-3p, hsa-miR-4744, hsa-miR-6869-5p, hsa-miR-346, hsa-miR-1205, hsa-miR-363-5p, hsa-miR-548c-3p, hsa-miR-5585-5p, hsa-miR-3176, hsa-miR-548t-5p, hsa-miR-139-5p, hsa-miR-4670-3p, hsa-miR-6720-3p,
hsa-miR-7110-5p, hsa-miR-3614-5p, hsa-miR-4701-3p, hsa-miR-6165, hsa-miR-4318, hsa-miR-1343-3p, hsa-miR-4485-5p, hsa-miR-378a-3p, hsa-miR-6072, hsa-miR-34c-5p, hsa-miR-4263, hsa-miR-744-5p, hsa-miR-6732-5p, hsa-miR-128-3p, hsa-miR-552-3p, hsa-miR-329-3p, hsa-miR-6747-3p, hsa-miR-504-3p, hsa-miR-6081, hsa-miR-548am-3p, hsa-miR-22-5p, hsa-miR-93-5p, hsa-miR-378g, hsa-miR-4687-5p, hsa-miR-6875-5p,
hsa-miR-1245b-3p, hsa-miR-4736, hsa-miR-199a-3p, hsa-miR-93-3p, hsa-miR-526b-3p, hsa-miR-139-3p, hsa-miR-106a-5p, hsa-miR-4505, hsa-miR-30c-2-3p, hsa-miR-7150, hsa-miR-5787, hsa-miR-6848-3p, hsa-miR-765, hsa-miR-6780b-5p, hsa-miR-5009-5p, hsa-miR-4668-5p, hsa-miR-1587, hsa-miR-6878-5p, hsa-miR-6779-5p, hsa-miR-4728-3p, hsa-miR-548ah-5p, hsa-miR-6891-3p, hsa-miR-3163, hsa-miR-4770, hsa-miR-3616-3p,
hsa-miR-3646, hsa-miR-3622a-3p, hsa-miR-362-3p, hsa-miR-4799-5p, hsa-miR-6509-3p, hsa-miR-548n, hsa-miR-4433a-5p, hsa-miR-4789-3p, hsa-miR-548ax, hsa-miR-484, hsa-miR-149-5p, hsa-miR-200a-3p, hsa-miR-6894-5p, hsa-miR-133b, hsa-miR-6852-3p, hsa-miR-1185-2-3p, hsa-miR-4252, hsa-miR-6085, hsa-miR-221-3p, hsa-miR-873-5p, hsa-miR-6831-3p, hsa-miR-6836-3p, hsa-miR-4436b-3p, hsa-miR-4667-5p, hsa-miR-190b-5p,
hsa-miR-4504, hsa-miR-6779-3p, hsa-miR-196b-5p, hsa-miR-603, hsa-miR-30c-1-3p, hsa-miR-4691-3p, hsa-miR-1914-3p, hsa-miR-1285-3p, hsa-miR-4253, hsa-miR-3925-3p, hsa-miR-548j-3p, hsa-miR-425-5p, hsa-miR-3667-3p, hsa-miR-4758-5p, hsa-miR-576-5p, hsa-miR-7153-3p, hsa-miR-32-5p, hsa-miR-3618, hsa-miR-3945, hsa-miR-433-3p, hsa-miR-1207-5p, hsa-miR-1260b, hsa-miR-548b-3p, hsa-miR-4290, hsa-miR-196b-3p,
hsa-miR-1915-3p, hsa-miR-30c-5p, hsa-miR-676-5p, hsa-miR-661, hsa-miR-190a-5p, hsa-miR-6129

microRNA set: glycolytic process (GO:0006096)
